Cell type: Effector regulatory T(eTreg) cell, Blood
Species: Homo sapiens
Database: CellMarker 2.0
Papers: Protection against Staphylococcus aureus bacteremia-induced mortality depends on ILC2s and eosinophils. JCI insight 2019 (PMID 30721149) | A Single-Cell Atlas of Lymphocyte Adaptive Immune Repertoires and Transcriptomes Reveals Age-Related Differences in Convalescent COVID-19 Patients. Frontiers in immunology 2021 (PMID 34322127) | Inhibition of SARS-CoV-2 polymerase by nucleotide analogs from a single-molecule perspective. eLife 2021 (PMID 34617885) | Clonally Expanded Virus-Specific CD8 T Cells Acquire Diverse Transcriptional Phenotypes During Acute, Chronic, and Latent Infections. Frontiers in immunology 2022 (PMID 35185882) | Characteristics and Clinical Significance of T-Cell Receptor Repertoire in Hepatocellular Carcinoma. Frontiers in immunology 2022 (PMID 35371059)
Tissue: Blood
Condition: normal

Marker genes (17):
- CD45RO: experiment (PMID 30721149)
- CD8+: experiment (PMID 34322127)
- ddhCTP: experiment (PMID 34617885)
- GNLY (granulysin): experiment (PMID 34322127)
- GZMA (granzyme A): experiment (PMID 34322127)
- GZMH (granzyme H): experiment (PMID 34322127)
- ID3 (inhibitor of DNA binding 3): experiment (PMID 35185882)
- Jβ: experiment (PMID 35371059)
- LAG3 (lymphocyte activating 3): experiment (PMID 35185882)
- LGALS3 (galectin 3): experiment (PMID 35185882)
- Pdc1: experiment (PMID 35185882)
- PRF1 (perforin 1): experiment (PMID 34322127)
- SNAI1 (snail family transcriptional repressor 1): reported as SNA; experiment (PMID 34617885)
- TOX (thymocyte selection associated high mobility group box): experiment (PMID 35185882)
- VIM (vimentin): experiment (PMID 35185882)
- VSNA: experiment (PMID 34617885)
- Vβ: experiment (PMID 35371059)
